Organism: Homo sapiens
Source: Rat Genome Database disease ontology annotations
Evidence codes: IAGP association of genotype and phenotype

Genes annotated directly (4):
- CDKN2A (cyclin dependent kinase inhibitor 2A): IAGP from ClinVar PMID:25741868
- COL2A1 (collagen type II alpha 1 chain): IAGP from ClinVar PMID:25741868
- IDH1 (isocitrate dehydrogenase (NADP(+)) 1): IAGP from ClinVar PMID:25741868
- KDM4C (lysine demethylase 4C): IAGP from ClinVar PMID:25741868

Disease: Maffucci syndrome
A syndrome characterized by the presence of multiple enchondromas (benign growths of cartilage) associated with multiple hemangiomas.
Identifier: DOID:0060221
Synonyms: multiple enchondromatosis, Maffucci type
Parent terms: is a syndrome; is a osteochondrodysplasia
